Disease: familial hypertryptophanemia
Species: Danio rerio
Database: Alliance of Genome Resources disease annotations
Description: An amino acid metabolic disorder characterized by elevated urine and plasma tryptophan levels that has material basis in homozygous or compound heterozygous mutation in the TDO2 gene on chromosome 4q32.1.
Identifier: DOID:0111703
Synonyms: Hypertryptophanemia; HYPTRP
Parent terms: is a autosomal recessive disease; is a amino acid metabolic disorder
Evidence codes: IEA electronic annotation

Associated genes (2):
- tdo2a (tryptophan 2,3-dioxygenase a): implicated via orthology, IEA based on TDO2 (Hsa)
- tdo2b (tryptophan 2,3-dioxygenase b): implicated via orthology, IEA based on TDO2 (Hsa)
